Organism: Homo sapiens
Source: Harmonizome dataset CTD Gene-Chemical Interactions
Set type: chemical
Association: gene-chemical associations by manual literature curation
Measurement: association by literature curation

Genes (10):
- CAT (catalase)
- CYP19A1 (cytochrome P450 family 19 subfamily A member 1)
- ICAM1 (intercellular adhesion molecule 1)
- MMP9 (matrix metallopeptidase 9)
- NOS2 (nitric oxide synthase 2)
- PTGS2 (prostaglandin-endoperoxide synthase 2)
- RELA (RELA proto-oncogene, NF-kB subunit)
- SELE (selectin E)
- TNF (tumor necrosis factor)
- VCAM1 (vascular cell adhesion molecule 1)

Set: oleuropein
A terpene glycoside that has formula C25H32O13. (Chemical Entities of Biological Interest Ontology, CHEBI_7747)
Link: http://ctdbase.org/detail.go?type=chem&acc=C002769
